PD086071
Homo sapiens, Probes & Drugs

Targets (7):
- F10 (coagulation factor X): biochemical pActivity 5.57
- F2 (coagulation factor II, thrombin): biochemical pActivity 4.05
- F3 (coagulation factor III, tissue factor): biochemical pActivity 7.89
- F7 (coagulation factor VII): biochemical pActivity 7.85
- PRSS1 (serine protease 1): biochemical pActivity 5.44
- PRSS2 (serine protease 2): biochemical pActivity 5.44
- PRSS3 (serine protease 3): biochemical pActivity 5.44
